# hsa-miR-4716-5p

Organism: Homo sapiens
Source: Harmonizome dataset TargetScan Predicted Conserved microRNA Targets
Set type: microRNA
Association: target gene-microRNA associations predicted using conserved miRNA seed sequences
Measurement: association by computational motif search

Genes (182):
ISY1-RAB43, RASA3, MYLK4, RAB43, NAMPT, VSTM4, HEXA, TTC13, CCR10, TOR1AIP1, MAP3K7CL, MFSD6, HMGN3, ERAP1, MACO1, ZDHHC17, NFKBIA, SETX, ARHGEF33, DIXDC1, RPS6KA2, JAG1, PIKFYVE, SBNO1, NME7,
CALCR, IPPK, RANBP9, WDR31, DIP2B, PDK1, DAG1, USP9X, RAB8B, HIPK3, NSD3, CERS2, NRK, OPN3, USP9Y, TMEM106C, SETBP1, ALPK1, ZFHX4, UBE2K, ZFX, NFKB1, SGK1, NCAPG, SP3,
CRISPLD1, NCBP1, GRIA2, MFHAS1, EIF4G2, KCNH8, IRF2BP2, AASS, CYP26B1, DDX5, WDHD1, SLC23A2, SMG1, IGF1R, ITGAL, NETO1, CABP5, C5, SCAF8, MMD, DBN1, ELL3, TSPAN5, NUCKS1, BNC2,
NTN1, BTG1, ARRDC3, CSRNP3, OTULINL, RNF220, SLC24A1, UBE2G1, SLC7A1, RIC3, SOX2, CALU, CSNK1A1, VGLL2, NEURL1, PTBP2, EFNB1, TMEM106A, GRM5, URB2, S100PBP, ELAVL3, FUT8, SLC4A4, ARK2C,
PCDH7, ABCD2, COL1A1, SERTAD2, ARID2, GPC3, CBX4, BMPR2, CPEB2, PCDH11Y, MTF1, CCDC68, PGBD5, CCNYL1, EPHA8, AMOTL2, CEBPB, NADK2, NLGN4X, HACD3, KPNA3, THRB, HIGD1A, CSNK1G1, ATP2B2,
SVEP1, MAN1A2, SOCS4, NF1, CELF2, TTC14, ACTR2, UBE2W, PPP2R2A, SASH1, STAC, TMEM135, NFYA, HS2ST1, CAMTA1, FIGNL2, CRTAP, WNT11, SRSF10, TNRC6B, TDG, PPP3R1, SET, COMMD9, USP14,
LRATD2, NOVA1, SEC23IP, GPC6, ERC2, MTMR6, KCNJ10, CCNT2, FAM219A, KCMF1, POU2F1, CPSF6, MBNL3, PAX2, KPNA4, SEMA6A, AFF2, CHTF8, UHMK1, PEG3, DCUN1D5, ZFAND5, ZDHHC3, RORA, LGALS8,
SEMA3D, BCL11A, MAP2, KMT2D, MTDH, NFIB, ONECUT2

Link: http://www.targetscan.org/cgi-bin/targetscan/vert_70/targetscan.cgi?mirg=hsa-miR-4716-5p
